Organism: Homo sapiens
Source: miEAA, NPInter precursor

microRNAs (1):
hsa-mir-1303

microRNA set: KIAA0226
